# Otitis media and Eustachian tube disorders

Organism: Homo sapiens
Source: Enrichr library PheWeb 2019
Set type: genes mapped to variants associated with a trait
Resource: http://pheweb.sph.umich.edu/

Genes (17):
AC007557.1, AC023469.1, CSMD1, CYTIP, DBX1, DGLUCY, EFNA5, ESM1, FAM135B, FAM3C, SIX2, SLC24A2, SLC2A14, SLC35G1, SLC4A3, TSC22D1, UPP2
